retinitis pigmentosa 107
Homo sapiens, Rat Genome Database disease ontology annotations

A retinitis pigmentosa that is charaterized by onset of RP ranging from the second decade to the sixth decade of life, with affected individuals experiencing night blindness, constriction of peripheral vision, and reduced visual acuity and that has material basis in homozygous or compound heterozygous mutation in the CFAP20 gene on chromosome 16q21.

Identifier: DOID:0051098
Parent terms: is a autosomal recessive disease; is a retinitis pigmentosa
Evidence codes: IAGP association of genotype and phenotype

Genes annotated directly (1):
- CFAP20 (cilia and flagella associated protein 20): IAGP from ClinVar; IAGP from OMIM
